Gene set: PDZ Domain Binding (GO:0030165)
Species: Homo sapiens
Database: Enrichr library GO Molecular Function 2026
Set type: genes annotated to a Gene Ontology molecular function
Resource: http://www.geneontology.org/

Genes (60):
ARHGEF16, NSF, CLCN3, MUC17, USHBP1, CXXC4, RPS6KA1, ADRB1, KIDINS220, FZD3, GRIA1, DOCK4, GNG12, ATP2B2, GRM7, CIT, LLGL2, SNTG2, SLC22A12, FZD4, PLEKHA1, DLG4, CRIPT, NLGN1, FZD2,
GRID2, TBC1D10A, SSTR2, CRIM1, ARHGAP29, ADAM17, ACOX1, SDC2, KIF14, FZD7, KCNJ4, SLC22A5, FZD8, PTEN, GNG5, MAP2K2, TMEM88, CADM1, SLC9A3, CFTR, SLC22A4, PDZK1, RAPGEF2, CCDC88C, CXADR,
CLDN16, SRR, FZD1, SLC26A6, PSEN1, NHERF1, ERC1, TGFBR3, F11R, PRKN
